response to ceramide
Mus musculus, Gene Ontology annotations

Any process that results in a change in state or activity of a cell or an organism (in terms of movement, secretion, enzyme production, gene expression, etc.) as a result of a ceramide stimulus.

Identifier: GO:0106096
Parent terms: is a response to lipid
Aspect: biological process
Evidence codes: IMP mutant phenotype

Genes annotated directly (1):
- Pdgfrb (platelet derived growth factor receptor, beta polypeptide): acts upstream of or within, IMP PMID:23651497
